alkylated DNA binding
Escherichia coli K-12, Gene Ontology annotations

Binding to an alkylated residue in DNA.

Identifier: GO:0032131
Parent terms: is a damaged DNA binding
Aspect: molecular function
Evidence codes: IBA biological aspect of ancestor

Genes annotated directly (1):
- alkA (DNA-3-methyladenine glycosylase 2): enables, IBA
